Transcription factor: HOXD13 (homeobox D13)
Species: Homo sapiens
Database: ChEA3 tissue library, hematopoietic
Content: genes co-expressed with the factor in samples of this tissue

Co-expressed genes (300):
PODXL2, RP11-248B24.5, SOX14, KIF1A, KB-1073A2.1, OTX2, OR7M1P, C2CD4C, HOXC13, SOX2, EEF1A2, AL589743.1, U51561.1, ACTL8, SOX21, CNN2P12, COL2A1, DUSP9, EMILIN3, NKX6-1, NALF2, FOXN4, ASPNAT, POU5F1, PEG10,
PALM3, GPC3, OR6L2P, RPTOR, CCR8, GBX1, RNF152P1, GPC4, SMIM10L2A, NKX2-2, POU3F3, GABRA5, SYPL2, ISX, ATAD3A, PTX4, CICP16, RP11-17E4.1, GOLGA2P7, KCNS3, SHISA3, RP11-459O16.7, KCNJ4, RP11-746P2.3, TOMM40,
FA2H, GPRC5B, TRBV5-3, ART5, HSFX1, EPOP, CCNO, SH2D5, C1QL4, CAMSAP3, KLRG2, CAD, TMEM59L, LHB, RP11-927P21.6, DNM1P38, SALL3, RP11-707M1.9, RP11-178C3.8, ELOVL2, RP11-146D12.6, RP11-327I22.3, IPO4, PTPRU, GNG13,
H2AC12, LINGO1, FAM131C, HOXD12, LGI2, RPL4, CERS1, TEX19, RPRM, HOXD11, LHX2, PACSIN3, VWA1, GSTM3P1, BLTP2, NOC2L, FASN, AC090945.1, VAX2, TYRO3P, SAPCD2, DAZL, DLL3, SLC26A10P, SPTBN2,
SLC7A3, SMTNL2, PRIMA1, CBX8, SCRIB, EIF4G1, ATOH1, RP11-216L13.21, PLAAT1, PKM, URB1, COL26A1, BOP1, UROC1, OR11M1P, TUBB2B, NACC1, LMNB2, PLCG1, KHSRP, CTDP1, CTD-2547E10.5, TRBV8-1, VENTXP6, RHOXF2B,
RP11-568G11.5, TMEM54, DPYSL5, CBS, RP11-753C18.8, MDN1, PSMD3, UBE2SP1, SLC25A10, CKB, NKX3-2, VN1R28P, ACTRT2, ADGRB1, RP13-77O11.12, MTND4LP20, AC093084.1, LARP7P4, IGLJ5, EFNA2, RP11-402P6.9, KRTAP10-13P, OR8D2, RP11-366M4.18, RP11-448K10.1,
RARB, TRAP1, PAX2, NDUFB9P1, GGN, RP11-1H8.1, KLK8, RP11-402P6.15, PSAT1, RPS28P1, ELOA3DP, OR5BN2P, KLHL25, RAC3, RCOR2, RANGAP1, OR6A2, VDAC1P12, GDF1, AP001425.14, PPP4R4, RP11-710E1.1, MYBBP1A, LRP5, RTEL1,
UCHL1, CTB-60B18.6, TONSL, KCTD8, POLR1A, C1QL1, ICMT, SLC4A11, OR4K15, OGDHL, AC068287.1, RP11-56P9.4, RBMXP2, UBE2S, RP3-336K20__B.2, MYC, POU5F1P7, RP11-413E6.2, RP11-453D16.1, RP11-823P9.3, RP11-317M22.1, LL22NC03-48A11.14, OR7E99P, METTL21AP1, FEZF1,
VARS1, RP11-473E1.1, RP11-609L23.3, RP11-164O23.5, KRTAP22-1, RP11-345P4.11, ASIC1, RP11-163O19.16, HSD11B2, CYP26C1, RP11-169D4.4, RPL12P45, SERF1AP1, SCARF2, NEK4P3, AC010468.3, MTATP6P30, LINC02914, CDCA4P4, FKBP4, ALYREF, KLHL17, RP11-478H13.4, LPCAT1, RPUSD2,
NCKAP1, GTF3C1, GJA3, XXYAC-YR12DB5.1, CDADC1, CPNE6, OR9K2, TRAV32, CHRNG, HS6ST2, MMP24, WIPF2, OR51A6P, RP11-522B15.1, PDCL2P2, CARM1, IRS4, ABCA3, RIMS4, TRIM53AP, AC116050.1, MCCD1P2, H2AC19, INPP5J, RP11-573D15.1,
RRP7A, B4GALNT1, TBX1, TRAV36DV7, OR1F1, SLCO4A1, RP11-41L14.1, TBCD, AP3B2, RBM22P13, PRKDC, RP11-676B18.2, RP3-388M5.8, KRT8P43, ITPRID1, EPHX4, DDB1, PRSS12, CCDC140, RP11-169I9.2, RP11-17M15.4, AKT1, SPMIP9, KRTAP4-1, NCAPD2,
TMPRSS15, RUVBL2, DYNC1H1, ACTG1P18, RP11-511B7.1, DASS-23B5.2, CEACAM16, CTB-10G5.1, RPL9P31, ELAVL1, DLGAP2, RP11-123J14.1, MCM2, CDO1, STIP1, NPW, POU3F2, AKR7A2P1, RP11-548K12.7, RCC1, CTB-88F18.2, FOXD3, RP11-718B12.1, GCN1, CLUH
